Organism: Homo sapiens
Source: miEAA, NPInter mature

microRNAs (80):
- hsa-miR-410-3p
- hsa-miR-519c-3p
- hsa-miR-568
- hsa-miR-342-3p
- hsa-miR-544a
- hsa-miR-302f
- hsa-miR-466
- hsa-miR-3182
- hsa-miR-455-3p
- hsa-miR-511-5p
- hsa-miR-1237-3p
- hsa-miR-3125
- hsa-miR-130b-3p
- hsa-miR-93-3p
- hsa-miR-153-3p
- hsa-miR-126-3p
- hsa-miR-485-3p
- hsa-miR-96-3p
- hsa-miR-556-3p
- hsa-miR-183-3p
- hsa-miR-18a-3p
- hsa-miR-517b-3p
- hsa-miR-514a-3p
- hsa-miR-19a-3p
- hsa-miR-4272
- hsa-miR-3148
- hsa-miR-587
- hsa-miR-4257
- hsa-miR-889-3p
- hsa-miR-190b-5p
- hsa-miR-654-3p
- hsa-miR-22-3p
- hsa-miR-141-3p
- hsa-miR-433-3p
- hsa-miR-448
- hsa-miR-188-3p
- hsa-miR-2909
- hsa-miR-377-3p
- hsa-miR-877-3p
- hsa-miR-4288
- hsa-miR-550a-3p
- hsa-miR-190a-5p
- hsa-miR-200c-3p
- hsa-miR-1264
- hsa-miR-192-3p
- hsa-miR-3074-3p
- hsa-miR-1468-5p
- hsa-miR-297
- hsa-miR-335-3p
- hsa-miR-3162-5p
- hsa-miR-380-3p
- hsa-miR-1305
- hsa-miR-2054
- hsa-miR-135b-3p
- hsa-miR-567
- hsa-miR-18b-3p
- hsa-miR-4307
- hsa-miR-374a-3p
- hsa-miR-224-3p
- hsa-miR-136-3p
- hsa-miR-219a-2-3p
- hsa-miR-137-3p
- hsa-miR-522-3p
- hsa-miR-576-3p
- hsa-miR-129-2-3p
- hsa-miR-144-3p
- hsa-miR-1248
- hsa-miR-1206
- hsa-miR-135a-5p
- hsa-miR-374b-3p
- hsa-miR-532-3p
- hsa-miR-579-3p
- hsa-miR-617
- hsa-miR-2116-3p
- hsa-miR-369-3p
- hsa-miR-514b-3p
- hsa-miR-3120-3p
- hsa-miR-656-3p
- hsa-miR-103a-2-5p
- hsa-miR-3065-3p

microRNA set: TTLL7
